HINT2 (Homo sapiens): relations recorded in curated interaction databases

HINT2 interacts with AARS2 (BioGRID) [PMID 32877691, 34079125]; ABAT (BioGRID) [PMID 31536960]; ABCB7 (BioGRID) [PMID 32877691]; ACAD9 (BioGRID) [PMID 32877691]; ACAT1 (BioGRID) [PMID 32877691]; ACO2 (BioGRID) [PMID 31536960]; ACOT1 (BioGRID) [PMID 32877691]; ACOT2 (BioGRID) [PMID 32877691]; ADA (BioGRID) [PMID 31536960]; AFG3L2 (BioGRID) [PMID 32877691]; AK4 (BioGRID) [PMID 32877691]; ALAS1 (BioGRID) [PMID 32877691, 33961781]; ALDH1B1 (BioGRID) [PMID 32877691]; ALDH2 (BioGRID) [PMID 32877691]; ALDH4A1 (BioGRID) [PMID 32877691]; AMY1A (BioGRID) [PMID 33961781]; AMY1B (BioGRID) [PMID 33961781]; AMY1C (BioGRID) [PMID 33961781]; APP (BioGRID) [PMID 21832049]; ARCN1 (BioGRID) [PMID 31536960]; ATAD3A (BioGRID) [PMID 32877691]; ATP5F1B (BioGRID) [PMID 32877691]; ATP5F1D (BioGRID) [PMID 32877691]; ATP5F1E (BioGRID) [PMID 32877691]; ATP5MF-PTCD1 (BioGRID) [PMID 32877691].
HINT2 interacts with ATP5MG (BioGRID) [PMID 32877691]; ATP5PB (BioGRID) [PMID 32877691]; ATP5PD (BioGRID) [PMID 32877691]; ATP5PF (BioGRID) [PMID 32877691]; ATP5PO (BioGRID) [PMID 32877691]; ATPAF1 (BioGRID) [PMID 32877691]; ATPAF2 (BioGRID) [PMID 33961781]; AUH (BioGRID) [PMID 32877691, 33961781]; AURKAIP1 (IntAct/BioGRID) [PMID 29568061]; BCKDHA (BioGRID) [PMID 32877691]; BCS1L (BioGRID) [PMID 32877691]; BPIFA2 (BioGRID) [PMID 33961781]; C1QBP (BioGRID) [PMID 32877691]; C1orf198 (BioGRID) [PMID 31536960]; C6orf58 (BioGRID) [PMID 33961781]; C8orf82 (BioGRID) [PMID 32877691]; CCDC90B (BioGRID) [PMID 32877691]; CDK5RAP1 (BioGRID) [PMID 32877691]; CFTR (IntAct) [PMID 35156780]; CLIC1 (BioGRID) [PMID 31536960]; CLIC4 (BioGRID) [PMID 31536960]; CLPP (BioGRID) [PMID 31056398, 32628020]; CLPX (BioGRID) [PMID 32877691]; CMPK1 (BioGRID) [PMID 31536960]; CNP (BioGRID) [PMID 32877691].
HINT2 interacts with COQ5 (BioGRID) [PMID 32877691]; COX4I1 (BioGRID) [PMID 32877691]; COX5A (BioGRID) [PMID 32877691]; COX8A (BioGRID) [PMID 34079125]; CRAT (BioGRID) [PMID 33961781]; CRYGS (BioGRID) [PMID 33961781]; CRYZ (BioGRID) [PMID 32877691]; CS (BioGRID) [PMID 32877691, 34079125]; CST1 (BioGRID) [PMID 33961781]; CST2 (BioGRID) [PMID 33961781]; CST4 (BioGRID) [PMID 33961781]; CST5 (BioGRID) [PMID 33961781]; CUL7 (BioGRID) [PMID 24711643]; CYP24A1 (BioGRID) [PMID 33961781]; DAP3 (BioGRID) [PMID 32877691]; DBT (BioGRID) [PMID 32877691, 33961781]; DDAH1 (BioGRID) [PMID 31536960]; DDAH2 (BioGRID) [PMID 31536960]; DDX28 (BioGRID) [PMID 32877691]; DHX30 (BioGRID) [PMID 32877691]; DLAT (BioGRID) [PMID 32877691]; DLST (BioGRID) [PMID 32877691]; DNLZ (BioGRID) [PMID 33961781]; ECHS1 (BioGRID) [PMID 32877691]; ECSIT (BioGRID) [PMID 32877691].
HINT2 interacts with ELAC2 (BioGRID) [PMID 32877691]; ENO1 (BioGRID) [PMID 31536960]; EOLA1 (BioGRID) [PMID 33961781]; ERAL1 (BioGRID) [PMID 32877691]; ETFA (BioGRID) [PMID 31536960, 32877691]; ETFB (BioGRID) [PMID 32877691]; EXD2 (BioGRID) [PMID 32877691]; FAHD2A (BioGRID) [PMID 31536960]; FASTKD2 (BioGRID) [PMID 32877691]; FASTKD5 (BioGRID) [PMID 32877691]; FECH (BioGRID) [PMID 32877691]; FKBP3 (BioGRID) [PMID 31536960]; FLAD1 (BioGRID) [PMID 32877691]; GADD45GIP1 (BioGRID) [PMID 32877691]; GARS1 (BioGRID) [PMID 32877691]; GATB (BioGRID) [PMID 32877691]; GATD3 (BioGRID) [PMID 31536960, 32877691]; GCDH (BioGRID) [PMID 32877691]; GCSH (BioGRID) [PMID 31536960]; GFM1 (BioGRID) [PMID 32877691]; GFM2 (BioGRID) [PMID 32877691]; GLOD4 (BioGRID) [PMID 31536960]; GLRX5 (BioGRID) [PMID 31536960]; GLS (BioGRID) [PMID 32877691]; GLUD1 (BioGRID) [PMID 32877691].
HINT2 interacts with GRHPR (BioGRID) [PMID 31536960]; GRPEL1 (BioGRID) [PMID 32877691]; GRSF1 (BioGRID) [PMID 29395067, 32877691]; GSTO1 (BioGRID) [PMID 31536960]; GSTP1 (BioGRID) [PMID 31536960]; GTPBP6 (BioGRID) [PMID 32877691]; GUF1 (BioGRID) [PMID 32877691]; HADH (BioGRID) [PMID 32877691]; HADHA (BioGRID) [PMID 32877691]; HARS2 (BioGRID) [PMID 32877691]; HDHD3 (BioGRID) [PMID 31536960]; HELB (BioGRID) [PMID 31536960]; HNF4A (BIND) [PMID 14988562]; HNRNPL (BioGRID) [PMID 32877691]; HSCB (BioGRID) [PMID 33957083]; HSD17B10 (BioGRID) [PMID 32877691]; HSDL2 (BioGRID) [PMID 32877691]; HSPA9 (BioGRID) [PMID 32877691]; HSPD1 (IntAct/BioGRID) [PMID 29568061, 32877691]; HSPE1 (BioGRID) [PMID 32877691]; IARS2 (BioGRID) [PMID 32877691]; IBA57 (BioGRID) [PMID 32877691, 33961781]; IDH2 (BioGRID) [PMID 31536960]; IDH3A (BioGRID) [PMID 32877691]; IMMP2L (IntAct/BioGRID) [PMID 31617661].
HINT2 interacts with INS (BioGRID) [PMID 32457219]; IVD (BioGRID) [PMID 32877691]; JCHAIN (BioGRID) [PMID 33961781]; KGD4 (BioGRID) [PMID 32877691]; LACTB2 (BioGRID) [PMID 31536960]; LARS2 (BioGRID) [PMID 32877691]; LETM1 (BioGRID) [PMID 32877691]; LONP1 (BioGRID) [PMID 32877691]; LRPPRC (BioGRID) [PMID 32877691]; LYPLAL1 (BioGRID) [PMID 32877691]; LYRM4 (BioGRID) [PMID 32877691]; LYRM7 (BioGRID) [PMID 33961781]; MARS2 (BioGRID) [PMID 33961781]; MCU (BioGRID) [PMID 32877691]; MCUB (BioGRID) [PMID 32877691]; MDH2 (BioGRID) [PMID 32877691]; ME2 (BioGRID) [PMID 32877691]; METTL15 (BioGRID) [PMID 32877691]; METTL17 (BioGRID) [PMID 32877691]; MGST3 (IntAct) [PMID 29568061]; MMAB (BioGRID) [PMID 32877691]; MOCS1 (BioGRID) [PMID 33961781]; MPST (BioGRID) [PMID 31536960]; MRM1 (BioGRID) [PMID 29568061]; MRM3 (BioGRID) [PMID 32877691].
HINT2 interacts with MRPL1 (BioGRID) [PMID 32877691]; MRPL10 (BioGRID) [PMID 32877691]; MRPL11 (BioGRID) [PMID 32877691]; MRPL12 (BioGRID) [PMID 32877691]; MRPL13 (BioGRID) [PMID 32877691]; MRPL15 (BioGRID) [PMID 32877691]; MRPL16 (BioGRID) [PMID 32877691]; MRPL17 (BioGRID) [PMID 32877691]; MRPL18 (BioGRID) [PMID 32877691]; MRPL19 (BioGRID) [PMID 32877691]; MRPL2 (BioGRID) [PMID 32877691]; MRPL20 (BioGRID) [PMID 32877691]; MRPL21 (BioGRID) [PMID 32877691]; MRPL22 (BioGRID) [PMID 32877691]; MRPL23 (BioGRID) [PMID 32877691]; MRPL24 (BioGRID) [PMID 32877691]; MRPL27 (BioGRID) [PMID 32877691]; MRPL28 (BioGRID) [PMID 32877691]; MRPL3 (BioGRID) [PMID 32877691]; MRPL37 (BioGRID) [PMID 32877691]; MRPL38 (BioGRID) [PMID 32877691]; MRPL39 (BioGRID) [PMID 32877691]; MRPL4 (BioGRID) [PMID 32877691]; MRPL40 (BioGRID) [PMID 32877691]; MRPL41 (BioGRID) [PMID 32877691].
HINT2 interacts with MRPL42 (BioGRID) [PMID 32877691]; MRPL43 (BioGRID) [PMID 32877691]; MRPL44 (BioGRID) [PMID 32877691]; MRPL45 (BioGRID) [PMID 32877691]; MRPL46 (BioGRID) [PMID 32877691]; MRPL47 (BioGRID) [PMID 32877691]; MRPL48 (BioGRID) [PMID 32877691]; MRPL49 (BioGRID) [PMID 32877691]; MRPL50 (BioGRID) [PMID 32877691]; MRPL52 (BioGRID) [PMID 32877691]; MRPL53 (BioGRID) [PMID 32877691]; MRPL55 (BioGRID) [PMID 32877691]; MRPL58 (BioGRID) [PMID 32877691]; MRPL9 (BioGRID) [PMID 32877691]; MRPS10 (BioGRID) [PMID 32877691]; MRPS11 (BioGRID) [PMID 32877691]; MRPS12 (BioGRID) [PMID 32877691]; MRPS14 (BioGRID) [PMID 32877691]; MRPS16 (BioGRID) [PMID 32877691]; MRPS17 (BioGRID) [PMID 32877691]; MRPS18B (BioGRID) [PMID 32877691]; MRPS18C (BioGRID) [PMID 32877691]; MRPS2 (BioGRID) [PMID 32877691]; MRPS22 (BioGRID) [PMID 32877691]; MRPS23 (BioGRID) [PMID 32877691].
HINT2 interacts with MRPS24 (BioGRID) [PMID 32877691]; MRPS25 (BioGRID) [PMID 32877691]; MRPS26 (BioGRID) [PMID 32877691]; MRPS27 (BioGRID) [PMID 32877691]; MRPS28 (BioGRID) [PMID 32877691]; MRPS30 (BioGRID) [PMID 32877691]; MRPS31 (BioGRID) [PMID 32877691]; MRPS33 (BioGRID) [PMID 32877691]; MRPS34 (BioGRID) [PMID 32877691]; MRPS35 (BioGRID) [PMID 32877691]; MRPS5 (BioGRID) [PMID 32877691]; MRPS6 (BioGRID) [PMID 32877691]; MRPS7 (BioGRID) [PMID 32877691]; MRPS9 (BioGRID) [PMID 32877691]; MRRF (BioGRID) [PMID 32877691]; MT-CO2 (BioGRID) [PMID 32877691]; MTERF3 (BioGRID) [PMID 32877691]; MTG2 (BioGRID) [PMID 32877691]; MTHFD1L (BioGRID) [PMID 32877691]; MTIF2 (BioGRID) [PMID 32877691, 33961781]; MTIF3 (BioGRID) [PMID 32877691]; MTNAP1 (BioGRID) [PMID 32877691]; MTRES1 (BioGRID) [PMID 32877691]; MTRF1 (BioGRID) [PMID 32877691]; MTRF1L (BioGRID) [PMID 32877691].
HINT2 interacts with MTRFR (BioGRID) [PMID 32877691]; NDUFA12 (BioGRID) [PMID 32877691]; NDUFA2 (BioGRID) [PMID 32877691]; NDUFA5 (BioGRID) [PMID 32877691]; NDUFA6 (BioGRID) [PMID 32877691]; NDUFA7 (BioGRID) [PMID 32877691]; NDUFA9 (BioGRID) [PMID 32877691]; NDUFAB1 (BioGRID) [PMID 31536960, 32877691]; NDUFAF1 (BioGRID) [PMID 32877691]; NDUFAF2 (BioGRID) [PMID 32877691]; NDUFAF3 (BioGRID) [PMID 32877691]; NDUFAF4 (BioGRID) [PMID 32877691]; NDUFAF5 (BioGRID) [PMID 32877691]; NDUFAF7 (BioGRID) [PMID 33961781]; NDUFS1 (BioGRID) [PMID 32877691]; NDUFS2 (BioGRID) [PMID 32877691]; NDUFS3 (BioGRID) [PMID 32877691]; NDUFS4 (BioGRID) [PMID 32877691]; NDUFS6 (BioGRID) [PMID 32877691]; NDUFS7 (BioGRID) [PMID 32877691]; NDUFS8 (BioGRID) [PMID 32877691]; NDUFV1 (BioGRID) [PMID 32877691]; NDUFV2 (BioGRID) [PMID 32877691]; NDUFV3 (BioGRID) [PMID 32877691]; NENF (BioGRID) [PMID 31536960].
HINT2 interacts with NFS1 (BioGRID) [PMID 32877691]; NIPSNAP1 (BioGRID) [PMID 32877691]; NME4 (BioGRID) [PMID 32877691]; NNT (BioGRID) [PMID 32877691]; NOA1 (BioGRID) [PMID 32877691]; NOS2 (BioGRID) [PMID 31536960]; NT5DC2 (BioGRID) [PMID 32877691]; NUDT19 (BioGRID) [PMID 32877691]; OAT (BioGRID) [PMID 32877691]; OGDH (BioGRID) [PMID 32877691]; PAM16 (BioGRID) [PMID 32877691]; PARK7 (BioGRID) [PMID 31536960]; PARL (IntAct/BioGRID) [PMID 31617661]; PDE12 (BioGRID) [PMID 32877691]; PDHA1 (BioGRID) [PMID 32877691, 34079125]; PDHB (BioGRID) [PMID 32877691]; PDHX (BioGRID) [PMID 32877691]; PDK1 (IntAct/BioGRID) [PMID 29568061, 32877691]; PDK3 (BioGRID) [PMID 32877691]; PDP1 (BioGRID) [PMID 31536960]; PDPR (BioGRID) [PMID 32877691]; PGD (BioGRID) [PMID 31536960]; PGLS (BioGRID) [PMID 31536960]; PGM1 (BioGRID) [PMID 31536960]; PHB2 (BioGRID) [PMID 32877691].
HINT2 interacts with PIGR (BioGRID) [PMID 33961781]; PMPCA (BioGRID) [PMID 32877691]; PMPCB (BioGRID) [PMID 32877691]; PNPLA8 (BioGRID) [PMID 32877691]; PNPT1 (BioGRID) [PMID 32877691]; POLDIP2 (BioGRID) [PMID 31536960, 32877691]; POLG (BioGRID) [PMID 32877691]; PPA2 (BioGRID) [PMID 31536960, 32877691]; PPIA (BioGRID) [PMID 33961781]; PPIB (BioGRID) [PMID 33961781]; PPIF (BioGRID) [PMID 31536960, 32877691]; PRDX6 (BioGRID) [PMID 31536960]; PREPL (BioGRID) [PMID 32877691]; PRNP (IntAct/BioGRID) [PMID 29791485]; PTCD3 (BioGRID) [PMID 32877691]; PYCR1 (BioGRID) [PMID 32877691]; PYCR2 (BioGRID) [PMID 32877691]; PYURF (BioGRID) [PMID 31536960]; QRSL1 (BioGRID) [PMID 32877691]; RBMX (BioGRID) [PMID 32877691]; RHOD (BioGRID) [PMID 31871319]; RHOG (BioGRID) [PMID 31871319]; RNF4 (BioGRID) [PMID 29180619]; RPUSD4 (BioGRID) [PMID 32877691]; RTN4IP1 (BioGRID) [PMID 32877691].
HINT2 interacts with SDHA (BioGRID) [PMID 32877691]; SDHAF3 (BioGRID) [PMID 32877691]; SDHB (BioGRID) [PMID 32877691]; SH2D3C (IntAct/BioGRID) [PMID 31980649]; SHMT2 (BioGRID) [PMID 22658674, 32877691]; SLC30A9 (BioGRID) [PMID 32877691]; SLIRP (BioGRID) [PMID 32877691]; SOD1 (BioGRID) [PMID 31536960]; SPR (BioGRID) [PMID 31536960]; SSBP1 (BioGRID) [PMID 32877691]; STOML2 (BioGRID) [PMID 32877691]; SUCLA2 (BioGRID) [PMID 32877691]; SUPV3L1 (BioGRID) [PMID 32877691]; TACO1 (BioGRID) [PMID 32877691]; TARS2 (BioGRID) [PMID 32877691]; TBRG4 (BioGRID) [PMID 32877691]; TEFM (BioGRID) [PMID 32877691]; TFAM (BioGRID) [PMID 32877691]; THEM4 (BioGRID) [PMID 31536960]; THG1L (BioGRID) [PMID 32877691]; TIMM44 (BioGRID) [PMID 32877691]; TMEM70 (BioGRID) [PMID 32877691]; TOP3A (BioGRID) [PMID 33961781]; TPI1 (BioGRID) [PMID 31536960]; TRAP1 (BioGRID) [PMID 34079125].
HINT2 interacts with TRIM67 (BioGRID) [PMID 36215168]; TRMT10C (BioGRID) [PMID 32877691]; TRMT61B (IntAct/BioGRID) [PMID 29568061]; TRUB2 (BioGRID) [PMID 32877691]; TSFM (BioGRID) [PMID 32877691]; TUBB8 (BioGRID) [PMID 33961781]; TUFM (BioGRID) [PMID 32877691]; TWNK (BioGRID) [PMID 32877691]; TXNL1 (BioGRID) [PMID 31536960]; UCHL1 (BioGRID) [PMID 31536960]; UQCRFS1 (BioGRID) [PMID 32877691]; VARS2 (BioGRID) [PMID 32877691]; VWA8 (BioGRID) [PMID 32877691]; ZG16B (BioGRID) [PMID 33961781]; ZRANB1 (BioGRID) [PMID 35944360]; ZYG11B (BioGRID) [PMID 33961781].